Organism: Homo sapiens
Source: DisGeNET, curated associations
Class: Disease or Syndrome

Associated genes (4):
- LAMA3 (laminin subunit alpha 3): score 0.40; CTD; 1 papers
- PEPD (peptidase D): score 0.40; CTD; 1 papers
- ITGB2 (integrin subunit beta 2): score 0.31; CTD; 1 papers
- NGF (nerve growth factor): score 0.30; CTD; 1 papers

Disease: Skin Ulcer
UMLS: C0037299
